Set: positive regulation of mitotic sister chromatid separation
Species: Homo sapiens
Database: Harmonizome dataset GO Biological Process Annotations
Description: Any process that activates or increases the frequency, rate or extent of mitotic sister chromatid separation. (Gene Ontology, GO_1901970)
Link: http://amigo.geneontology.org/amigo/term/GO:1901970
Set type: biological process
Association: gene-biological process associations from curated gene annotations
Measurement: association by literature curation

Genes (8):
- CUL3 (cullin 3)
- DLGAP5 (DLG associated protein 5)
- ESPL1 (extra spindle pole bodies like 1, separase)
- NSMCE2 (NSE2 SUMO ligase component of SMC5/6 complex)
- PLK1 (polo like kinase 1)
- PTEN (phosphatase and tensin homolog)
- RB1 (RB transcriptional corepressor 1)
- SMC5 (structural maintenance of chromosomes 5)
